Gene set: Coccidiosis
Species: Homo sapiens
Database: Harmonizome dataset DISEASES Text-mining Gene-Disease Association Evidence Scores 2025
Description: A parasitic protozoa infectious disease that occurs in the intestinal tract of animals and humans caused by Coccidia protozoa. Immunocompromised persons are at greater risk of developing the infection. (Human Disease Ontology, DOID_2113)
Set type: disease
Association: gene-disease associations from automated text-mining of biomedical literature
Measurement: association by text-mining

Genes (710):
CD4, IFNG, CD8A, IL10, DHFR, TNF, PFN4, PFN3, IL6, IL4, BAG1, IL1B, IL2, UPRT, IL17A, PFN1, CEMP1, DHFR2, ALB, CRP, TLR4, TLR2, MORN1, MYD88, CD99,
HSPA4, ERVW-1, ERVFRD-1, ERV3-1, TGFB1, MICOS13, IL18, GPT, STAT1, IL1A, PXDN, PXDNL, CD40, TPI1, ACE, CXCL8, IFNA1, NLRP1, CXCL10, PRF1, GAPDH, ITGAX, CD40LG, MYO1B, IL15,
TLR9, CCR5, IDO1, IL5, TAAR6, CCL2, MUC2, TOX4, IL13, TLR3, CSF2, CLDN1, CD9, ITGAM, STAT3, CENPV, LEFTY2, TBX21, MST1R, OCLN, LMLN, IFNB1, RHD, NFKB1, PTPRC,
ACTB, BFSP2, IDO2, FOXP3, CCL5, CD19, CD80, CD86, CASP1, CD44, LEAP2, IL22, STAT6, TJP1, CKM, GBP1, CKB, CKMT2, CKMT1B, IRGM, CCL3, CETN1, CLDN7, CASP3, FCGR3B,
ATF6B, CCL4, SRSF6, IMPDH2, TLR7, FCGR3A, IFNGR1, CNKSR2, CD68, MYH14, CXCL9, ICAM1, PIK3CD, CCR2, PIK3CG, AKT1, CSF3, NOS2, PARS2, CTSL, TNFSF15, PIK3CB, SLC15A1, HLA-B, BCL2,
AGRN, TLR5, H2BC21, LITAF, PIK3CA, TBL1X, LTF, F2, CXCR3, GBP2, IRF8, GPX2, XRCC5, IL27RA, CBS, GPX3, GPX5, GPX7, NOD2, GPX6, MTOR, JAM2, IL33, ATAD1, IL7,
GPX8, HSP90AA1, USP18, MPO, SELL, ARG1, CPSF3, INS, PRTN3, SOCS1, TUB, ADA, HLA-A, HP, ITIH4, B2M, F3, TP53, GZMB, FASLG, NLRP3, MAPK15, IRF3, TNFRSF1A, TRAF6,
GPT2, TJP2, LAMP1, CXCL1, PTGS2, CCR7, IL21R, NELFCD, IL1R1, HSPD1, JUN, KLRG1, IFNAR1, MOG, NFKBIA, IRF1, CD69, UNC93B1, GABARAPL2, LARS1, ISG15, SUB1, CD274, EEF1A1, JAK1,
HSP90AB1, CX3CR1, SRC, CLEC7A, MYC, CD28, CYBC1, CD34, IL12RB1, IL10RA, MIF, FDPS, GOT1, GBP7, CHI3L2, GJB2, SLCO6A1, IL7R, MAPK3, CALM3, CD209, HPRT1, TLR1, CYCS, BATF3,
IL9, ENO1, DHODH, CASP8, MAPK1, GABARAPL1, IFNA2, HLA-G, MARS1, EGF, STAT2, RNASEH2C, IL17F, MMP9, ITGAE, CXCR4, RNASEH2B, SOCS3, NLRC4, PLK1, LARS2, TXN, CISH, CETN2, GBP5,
EEF1A2, MOSPD3, HSPB6, DNAH8, PTGS1, TNFRSF8, IFIH1, MORC1, SLC1A1, MARS2, CD27, DEFB4A, GBP3, NCAM1, PARL, ATG3, CAMP, XCL1, PRDM1, CTRB1, CALML3, L1CAM, RAG2, CTRB2, SERPINA1,
CD1D, AIF1, AIM2, OTOF, MBL2, REL, CALML6, CALML5, ENO2, CALML4, CTLA4, TYK2, MBP, RAG1, IFNA17, NLRP6, C3, EIF2S1, CXCL11, ATG5, IL12RB2, TNFRSF11B, CD1C, CP, EIF2AK2,
TLR6, CTSS, IL3, IFNA4, PIGR, CD3E, IRF7, CCL11, SAMHD1, AHR, RNASEH2A, CD163, BECN1, LSM11, ANXA5, SLC5A1, IFNA7, HDAC9, CCL20, CD5, IFNA6, IFNA8, MYO1C, NLRP12, GYPC,
CXCL2, HLA-DRB1, IFNA14, AOC3, PRDM13, ATG7, IFNA5, GLB1, IFNA13, ITGAL, IFNA16, IFNA21, NCR1, IFNA10, ORM2, ADCY10, RELA, ACE2, EGFR, AFP, LTA, ARG2, AARS1, CYP3A4, JAK2,
IRGC, PRKG1, CD1B, FOS, CLDN3, KCNH2, CTSC, EOMES, CXCL13, DHPS, CD276, MPPE1, TLR8, CSF1, FN1, ATG16L1, IFNGR2, VCAM1, CCK, ROM1, IDE, H2AC20, CYBB, TH, IRAK1,
H2AC18, CXCR5, TYMS, GAD1, KARS1, STX11, CTSB, ORM1, POMC, HIF1A, ERAP1, IL17RA, CD1A, GFAP, IRF4, ADK, MX1, MAPK14, BCL6, HAVCR2, CD59, HMOX1, CD1E, PIK3C3, PIK3C2A,
PPIG, FABP2, PRL, MRC1, NTPCR, SLC17A1, CASP9, CGAS, RSAD2, LOC102723407, NOD1, CD2, LGI1, PPARG, HLA-C, IGF1, CD38, HDAC3, MME, NLRP8, CTNNB1, IL16, DEFB4B, TRIM21, RAB11A,
PKM, SCARB1, ICOS, REG3G, CDK2AP1, G6PD, ATP12A, ULK1, LY75-CD302, RAB5A, CXCL12, CAMLG, GJB6, IFIT1, UQCRFS1, NRL, CLDN2, CD36, ATP4A, R3HCC1L, STX2, STAT5B, ENTPD8, LY75, CCR1,
CD79A, ITGB2, NLRP13, CCL22, IRF9, H6PD, GGPS1, BAX, BDNF, PLP1, UPP2, IKBKG, TSPYL2, UNC13D, IL23R, MAVS, LAG3, GSDMD, ELANE, LCK, TOX, DERL1, ACR, EPRS1, TFRC,
FCGR1A, CYP1A2, NAIP, SCARB2, PPP3R1, IRAK4, P2RX1, SOCS2, KLRK1, GOLPH3, CCL19, PDP1, GATA3, ANPEP, AMPH, MLF2, IL2RA, TDO2, FAS, PNMA2, GSR, ATL1, CIITA, ENTPD1, PGK2,
DNAJB1, OXT, GOT2, RBP3, HMGCR, OR10H5, ALPI, IMPDH1, HLA-DQB1, CD83, CST2, FUT4, STX1A, STAT5A, ENTPD3, SLC2A5, CD74, TIMP1, PTH, SAG, TBK1, KDELR1, NCF4, CXCR2, IFNAR2,
GMPS, DPYSL5, TAC1, APOE, CX3CL1, LAP3, MAF, APP, CR2, EPO, FDXR, MMP10, ACOD1, BST2, NT5E, P2RX7, MB, BTK, H3-4, KAT2A, H3-3B, TGFB2, BCL2L1, CHIT1, RPL4,
JAK3, HLA-DQA1, CDH1, H3C13, NFATC3, GBP6, GGA1, CHIA, CCL7, ABCA4, HLA-DQA2, POTEF, BIN1, H3-5, MAPK8, NGF, LGALSL, PRKCA, ATG12, SIGLEC1, CLDN4, SORT1, DEFB1, DERA, CD200,
ADAR, EEF2, RCVRN, H3C12, HLA-DRA, SLC20A2, SLC1A2, TRAF3, PNP, CD52, IL2RG, DHX9, TIRAP, CORO7-PAM16, H4C7, ESR1, PSMB8, NPHS1, CXCL5, LEP, PECAM1, AOC1, GCG, IL27, SERPINC1,
SLC2A1, CDC42, SST, SASS6, STXBP2, RIPK2, DRD1, YME1L1, IL4R, DHX58, MYORG, BEST1, H4C6, SDC1, FCGR2A, SLC11A1, RIPK1, TNFSF13B, CNTNAP2, EIF4A2, STAT4, IFNL3, MXRA8, TOR1B, PLCE1,
MYOC, PYCARD, IFNL1, PAPPA, IFITM1, PPIA, LRR1, C4A, FCGR2B, MAOA, IKBKB, MMP2, ATXN1L, SIRT1, IFNLR1, RHCE, RIPK3, KAT2B, MYOF, MGAM, MEFV, EIF2AK4, CD63, SLC2A2, CARD9,
PCNA, IFITM3, IFIT3, PAX5, KLRD1, TBP, PLG, TG, EIF4A1, SLC7A7, CALCOCO2, HLA-E, NFKBID, NFE2L2, CCL21, UPP1, XIAP, PTPN11, GGA2, HLA-DRB5, CD55, TFAP2A, FCGRT, CCND1, JAM3,
AVP, CALR, SLC3A1, S100A11, TNFAIP3, USP17L24, TNFRSF10A, BATF, CCL25, PAH, FOXE3, ARSI, IL1RN, IL23A, TUBE1, MUC1, HLA-DPA1, SHCBP1L, PANX1, CDH15, PDCD1LG2, NPHS2, HDAC2, AMY2A, TK2,
SI, CCR6, NLRC5, DR1, CENPA, IL26, CCRL2, HMGB1, COL4A1, THY1
